Organism: Homo sapiens
Source: Enrichr library lncHUB lncRNA Co-Expression
Set type: genes whose expression correlates most with the named gene across public RNA-seq samples
Resource: https://amp.pharm.mssm.edu/lnchub/

Genes (100):
HAO1, ABCC6, GCKR, CES1, PIPOX, C4BPB, HYAL1, EPHX1, A1CF, UGT1A6, UPB1, F10, HLF, HSD11B1, ABCA6, CYP4F3, SLC2A2, GOLT1A, SMLR1, SLC13A5, UGT1A3, CPB2, FMO5, MLXIPL, ADCY10,
SLCO1B1, AGMO, AQP9, PAH, ASGR1, APOC4-APOC2, THPO, AKR1C8, RBP4, MTTP, HGD, ABCC2, UGT1A1, C8G, CYP27A1, OSGIN1, UGT1A9, SERPIND1, APOM, MASP2, OTC, LECT2, ADH1B, UGT1A4, AOX1,
NUDT7, PCYT2, ADH6, APOB, PLA2G12B, MAT1A, AMBP, APOC4, F2, APOH, CYP2C9, APOC2, IGFBP1, PLG, CA5A, UGT2B4, NUGGC, APOC1, HPD, CDO1, ALB, PECR, SLC30A10, ALDH1L1, BAAT,
UGT1A8, F7, ANGPTL3, UGT1A7, APOA2, SERPINC1, AADAC, UGT1A10, CYP2D6, CFHR2, AKR1C4, CPN2, NAGS, CCL16, FMO3, SLC27A5, PROC, TTPA, ADH1A, GLYCTK, UGT1A5, CYP2E1, ITIH4, ITIH1, F12

Gene list: LINC01484
